Organism: Homo sapiens
Source: DoRothEA, low-confidence levels D and E
Confidence scale: A (highest, curated) to E (lowest, predicted from motifs or co-expression)

Confidence E, negative mode of regulation (1):
BCL2

Confidence E, positive mode of regulation (19):
- SIRT3 (sirtuin 3)
- SKIDA1 (SKI/DACH domain containing 1)
- CASP3 (caspase 3)
- PRDM11 (PR/SET domain 11)
- CDC42BPG (CDC42 binding protein kinase gamma)
- RELCH (RAB11 binding and LisH domain, coiled-coil and HEAT repeat containing)
- MAB21L1 (mab-21 like 1)
- CYB561D2 (cytochrome b561 family member D2)
- IRX5 (iroquois homeobox 5)
- SLC35B4 (solute carrier family 35 member B4)
- SLC44A2 (solute carrier family 44 member 2 (CTL2 blood group))
- EPN3 (epsin 3)
- PRKN (parkin RBR E3 ubiquitin protein ligase)
- OR51E1 (olfactory receptor family 51 subfamily E member 1)
- EPHB6 (EPH receptor B6)
- IQANK1 (IQ motif and ankyrin repeat containing 1)
- RASSF7 (Ras association domain family member 7)
- PAX6 (paired box 6)
- HLCS (holocarboxylase synthetase)

Transcription factor: SIM2 (SIM bHLH transcription factor 2)
